microRNA set: integral component of presynaptic active zone membrane
Species: Homo sapiens
Database: miEAA, miRPathDB GO Cellular component mature

microRNAs (2):
hsa-miR-218-5p, hsa-miR-938
